Organism: Rattus norvegicus
Source: miEAA, GO Annotations indirect mature

microRNAs (3):
- rno-miR-125a-5p
- rno-miR-125a-3p
- rno-miR-455-5p

microRNA set: scavenger receptor activity (GO:0005044)
